# positive regulation of feeding behavior

Organism: Canis lupus familiaris
Source: Gene Ontology annotations
Aspect: biological process
Evidence codes: IBA biological aspect of ancestor; IEA electronic annotation

Any process that activates or increases the frequency, rate or extent of feeding behavior.

Genes annotated directly (3):
- AGRP (agouti related neuropeptide): involved in, IBA; IEA
- CFAP20 (cilia and flagella associated protein 20): involved in, IEA
- NR4A3 (nuclear receptor subfamily 4 group A member 3): involved in, IEA

Further genes annotated to more specific terms (1):
- OPN3 (opsin 3)

Identifier: GO:2000253
Synonyms: positive regulation of behavioral response to food; positive regulation of behavioural response to food; positive regulation of feeding behaviour
Parent terms: is a positive regulation of behavior; is a regulation of feeding behavior
Regulates: positively regulates feeding behavior
Child terms with annotated genes: positive regulation of eating behavior (1)
